Organism: Caenorhabditis elegans
Source: Gene Ontology annotations
Aspect: molecular function
Evidence codes: IDA direct assay

Genes annotated directly (1):
- pot-1 (Protection of telomeres homolog 1): enables, IDA (part of telomere maintenance; occurs in chromosome, telomeric region) PMID:18329362

GO term: C-rich strand telomeric DNA binding
Binding to C-rich, single-stranded, telomere-associated DNA.
Identifier: GO:0061730
Parent terms: is a single-stranded telomeric DNA binding
